Hypoplasia of the dental root
Homo sapiens, Human Phenotype Ontology gene annotations

Identifier: HP:0040221
Parent terms: is a Abnormal size of the dental root

Genes with this phenotype in their diseases (4):
- C1S (complement C1s): Periodontal Ehlers-Danlos syndrome (ORPHA:75392, frequent)
- C1R (complement C1r): Periodontal Ehlers-Danlos syndrome (ORPHA:75392, frequent)
- KCTD1 (potassium channel tetramerization domain containing 1): dental radicular dysplasia (OMIM:621434, 2/9)
- TONSL (tonsoku like, DNA repair protein): SPONASTRIME dysplasia (ORPHA:93357, occasional)
